organ development
Homo sapiens, Harmonizome dataset GO Biological Process Annotations 2015

Development of a tissue or tissues that work together to perform a specific function or functions. Development pertains to the process whose specific outcome is the progression of a structure over time, from its formation to the mature structure. Organs are commonly observed as visibly distinct structures, but may also exist as loosely associated clusters of cells that work together to perform a specific function or functions. (Gene Ontology, GO_0048513)

Link: http://amigo.geneontology.org/amigo/term/GO:0048513
Set type: biological process

Genes (1127):
AACS, AARD, ABCB6, ABL1, ABR, ACAT1, ACE, ACHE, ACSL3, ACVR2B, ADA, ADAM17, ADAM19, ADAMTS1, ADAMTS18, ADAMTS2, ADAP2, ADAR, ADCYAP1, ADD2, ADGRG1, ADIPOQ, ADIPOR2, ADM, ADRA1A,
ADRA1B, AEBP1, AFF2, AGT, AGTR1, AGTR2, AHI1, AHR, AHSP, AK2, AK7, AKR1C3, AKT1, ALDH1A2, ALDH9A1, ALDOC, ALKBH1, ALOX15B, ALPK3, ALX1, ALX4, AMER1, AMIGO1, AMIGO2, AMIGO3,
ANG, ANGPT1, ANGPT2, ANKRD11, ANKRD2, ANKRD7, ANXA1, APC, APH1A, APLNR, APOA1, APOA2, APOA5, APOD, AR, ARF4, ARF6, ARG1, ARHGAP35, ARHGAP5, ARID5B, ARL3, ARL6, ARNT, ARNT2,
ARRB2, ARRDC3, ASAH1, ASB1, ASCL2, ASCL4, ASH2L, ASNS, ASPM, ASPRV1, ASS1, ASXL1, ASXL2, ATG7, ATIC, ATM, ATP6V0D1, ATP7A, ATP8A2, AXL, B4GALT1, B9D1, BAAT, BAG3, BAG6,
BAK1, BARX1, BASP1, BAX, BBS2, BBS7, BBX, BCL11B, BCL2, BCL2L1, BCL2L11, BCL3, BCOR, BCR, BDH1, BDNF, BGLAP, BID, BIK, BIRC2, BLOC1S3, BMP10, BMP2, BMP3, BMP4,
BMP5, BMP6, BMP7, BMP8A, BMP8B, BMPR1A, BMPR1B, BMPR2, BNC2, BOK, BORCS8, BPTF, BRCA2, C1GALT1, C2CD3, C5AR1, CA10, CA2, CA4, CACNA1H, CACNA1S, CACNB4, CAD, CADM1, CADM2,
CALCRL, CAPN3, CARMIL2, CASP2, CASP3, CASP8, CAV1, CAV3, CAVIN4, CBFB, CBX7, CCDC182, CCDC39, CCDC40, CCKBR, CCL2, CCN1, CCN2, CCNA2, CCNB2, CCND1, CCNF, CCNG1, CD164, CD248,
CD34, CD44, CD9, CDH1, CDH22, CDK1, CDK13, CDK4, CDK5R1, CDK5RAP1, CDK5RAP2, CDK5RAP3, CDKL1, CDKN1A, CDKN1C, CDKN2B, CEBPA, CEBPB, CEBPG, CENPF, CEP290, CFTR, CHAD, CHAT, CHD2,
CHD7, CHD8, CHI3L1, CHODL, CHRDL1, CHRDL2, CIAPIN1, CITED1, CITED2, CLN5, CNMD, CNN2, CNTFR, CNTN4, CNTNAP2, COBL, COL10A1, COL11A2, COL1A1, COL2A1, COL3A1, COL4A1, COL5A1, COL5A2, COL5A3,
COL6A3, COL9A1, COL9A3, COMP, COPRS, COX17, CPB2, CREB1, CREB3L2, CRH, CRHR1, CRIP1, CRIP2, CRIPTO, CRISPLD2, CRKL, CRYAB, CRYBA4, CRYBB2, CRYGC, CSDE1, CSF1, CSF1R, CSF2, CSGALNACT1,
CSK, CTC1, CTF1, CTNNA1, CTNNB1, CTNND1, CTNS, CTSH, CTTNBP2, CUL4A, CUL7, CUX1, CXADR, CXCL10, CXCL12, CXCL13, CXCL8, CXCR4, CXCR5, CYP17A1, CYP1A1, CYP1A2, CYS1, DACT2, DBP,
DCN, DCX, DDIAS, DDIT4, DDR1, DHCR24, DHCR7, DICER1, DISP1, DKK3, DLL1, DLX2, DLX3, DMBX1, DMD, DMRTA2, DNAAF1, DNAAF11, DNAJC19, DPYSL2, DSCAML1, DUOX2, DVL2, DYM, E2F7,
E2F8, EBP, ECE1, ECE2, EDA, EDARADD, EDN1, EDNRA, EGFR, EGR1, EGR2, EGR3, EID2, EID2B, EIF2S2, EIF4A1, EIF4E, EIF4EBP1, EMD, EML1, ENG, EOMES, EP300, EPAS1, EPB42,
EPHA7, EPHB3, EPN1, EPN2, EPOR, ERBB2, ERBB3, ERBB4, ERCC1, ERCC2, ESR1, ESR2, ESRRA, ESRRB, ESX1, ETNK2, ETS1, ETV1, ETV2, EVC, EYA1, F7, FADD, FANCA, FAS,
FBN1, FBXW4, FBXW7, FBXW8, FGF1, FGF10, FGF12, FGF18, FGF19, FGF3, FGF8, FGF9, FGFR2, FGFRL1, FHL1, FHL3, FKBP4, FKBP8, FKTN, FLCN, FLT3, FLT3LG, FLVCR1, FOXB1, FOXC1,
FOXC2, FOXD3, FOXE1, FOXE3, FOXF1, FOXF2, FOXG1, FOXJ1, FOXK1, FOXL1, FOXL2, FOXM1, FOXN1, FOXO4, FOXP2, FOXP4, FPGS, FRAS1, FRG1, FSHR, FST, FSTL3, FXR1, FZD5, GAB1,
GABRA5, GAS1, GAS6, GATA1, GATA2, GATA3, GATA4, GATA6, GCM2, GDF11, GDF2, GDF3, GDNF, GFI1B, GHRL, GJA1, GJB2, GJB3, GLI1, GLI2, GLI3, GLRX5, GNA11, GNAQ, GNAS,
GNPNAT1, GPC3, GPD2, GRHL2, GRIN2B, GRK2, GYS1, HAND1, HAND2, HAP1, HAS2, HBEGF, HDAC5, HDAC9, HECA, HEG1, HES1, HES5, HESX1, HEXIM1, HEY1, HEY2, HGF, HHEX, HIF1A,
HIKESHI, HIPK1, HIPK2, HLX, HMGB2, HMGCL, HMGCS1, HMX2, HMX3, HNF1B, HNMT, HOPX, HOXA10, HOXA11, HOXA13, HOXA3, HOXA5, HOXA9, HOXB3, HOXB4, HOXB9, HOXC11, HOXC4, HOXD11, HOXD13,
HOXD3, HOXD9, HRH2, HRH3, HS6ST1, HSD11B1, HSD17B1, HSD17B2, HSD17B3, HSF1, HSF4, HSP90AB1, HSPG2, HTT, HYAL1, HYAL2, HYAL3, HYDIN, ICMT, ID1, ID2, ID3, IDH1, IFI16, IFT172,
IFT20, IFT25, IFT54, IFT88, IGF1, IGF1R, IGF2R, IGSF3, IHH, IKZF1, IL10, IL15, IL17F, IL3, IL7R, ILDR2, INHA, INHBA, INSL3, INSL6, INVS, IRS1, IRS2, IRX3, IRX4,
IRX5, ISL1, ITGA11, ITGA2, ITGA3, ITGA4, ITGA6, ITGA7, ITGA8, ITGB1BP2, ITGB4, ITGB8, JAG1, JARID2, JHY, JMJD6, JPH1, JUN, JUNB, JUP, KAT6A, KCNE2, KCNJ1, KCNJ8, KCNK3,
KDM1A, KDR, KIRREL3, KIT, KITLG, KLF1, KLF4, KLHL10, KLHL17, KMT2A, KMT5B, KRT9, KY, L3MBTL1, LAMA2, LAMA5, LARGE1, LBX1, LCK, LCP1, LEF1, LEP, LGR4, LHB, LHCGR,
LHX1, LHX3, LHX4, LHX8, LHX9, LIPA, LMO2, LMO4, LMTK1, LOX, LPIN1, LRP4, LRP5, LRRC17, LSR, LTA, LTB, LUM, LY6E, LYL1, LZTS2, MAB21L1, MAB21L2, MACO1, MACROD2,
MACROH2A2, MAFB, MAMLD1, MAN2A1, MAP1S, MAP2K5, MAP3K4, MAPK1, MAPK12, MAPK3, MAS1, MB, MC2R, MDGA1, MDK, MEA1, MED1, MED12, MEF2A, MEF2C, MEF2D, MEIS1, MEIS2, MELK, MEN1,
MERTK, MET, MFAP5, MICAL2, MIGA2, MITF, MIXL1, MKKS, MKNK2, MKX, MME, MMP13, MMP14, MNAT1, MNX1, MOSPD3, MRAS, MRTFB, MSC, MSH2, MSLN, MSTN, MSX1, MTERF4, MYB,
MYCN, MYF5, MYH10, MYH3, MYH6, MYH7, MYMK, MYO1E, MYOC, MYOCD, MYOD1, NANOG, NAPA, NCOA1, NCOA3, NCOA4, NCOA6, NDP, NDUFS4, NEB, NES, NEUROG3, NF1, NFATC1, NFATC3,
NFATC4, NFE2, NFKB2, NIPBL, NKX2-1, NKX2-2, NKX2-3, NKX2-5, NKX2-6, NKX2-8, NKX3-1, NKX3-2, NKX6-1, NME7, NNAT, NNMT, NODAL, NOG, NOS3, NOTCH1, NOTCH2, NOTCH4, NOTO, NPFF, NPHP3,
NPR2, NR0B1, NR0B2, NR3C1, NR4A3, NR5A1, NRF1, NRG1, NRG2, NRG3, NRG4, NSD2, NSDHL, NTF3, NTF4, NUPR1, ODC1, ONECUT1, ONECUT2, OSR1, OSR2, OTC, OTP, OVOL1, OVOL2,
OXCT1, OXT, OXTR, P3H1, PAFAH1B2, PAFAH1B3, PAPSS2, PATZ1, PAX1, PAX2, PAX3, PAX6, PAX7, PAX8, PAXBP1, PBRM1, PBX1, PCDH18, PCID2, PCNA, PCSK5, PCSK9, PDE4D, PDGFA, PDGFB,
PDGFRA, PDGFRB, PDLIM3, PDPN, PDX1, PFKFB1, PFKFB3, PGF, PGM3, PHF2, PHF8, PHGDH, PHLDA2, PICALM, PITPNM1, PITX1, PITX2, PKD1, PKD1L3, PKD2, PKDCC, PKHD1, PKNOX1, PKP2, PLAC1,
PLCD1, PLCD3, PLCE1, PLG, PLS3, PLXDC1, PLXNB2, POFUT1, POFUT3, POMK, POPDC1, POU3F2, POU6F1, PPARA, PPARD, PPARG, PPAT, PPIB, PPP1CA, PPP1R13L, PPP2R3C, PPP3CB, PPT1, PRDM16, PRDX4,
PRKACG, PRKDC, PROX1, PRPS2, PRPSAP2, PRRX1, PRRX2, PRSS56, PSEN1, PSEN2, PTCD2, PTCH1, PTCH2, PTEN, PTF1A, PTGER4, PTK2, PTPN11, PTPN3, PTPRC, PTPRG, PTPRJ, PTPRS, PTPRU, PYGO1,
PYGO2, QARS, QDPR, RAB18, RAB3A, RAB3GAP1, RAF1, RAG1, RAMP2, RARA, RARB, RARG, RARRES2, RAX, RB1CC1, RBBP6, RBM15, RBM20, RBMY1B, RBP4, RBPJ, RC3H1, RC3H2, RCN1, RDH10,
RELA, RELN, REN, RET, RHBDD3, RIPK3, RIPOR2, RIPPLY3, RNF38, ROBO2, ROGDI, RORC, RPA1, RPGRIP1L, RPS6, RPS6KA2, RRM1, RRM2B, RTCB, RTKN2, RUNX1, RUNX2, RUNX3, RXFP2, RXRA,
RXRG, RYR1, S1PR1, SALL1, SALL2, SAMD9L, SATB2, SBDS, SCN8A, SCO2, SCUBE1, SEC63, SELENOP, SENP2, SEPTIN4, SERPINF1, SETDB1, SFRP1, SFRP2, SGCA, SGCB, SGCD, SGCE, SGCG, SGCZ,
SGPL1, SH2B3, SH3PXD2B, SHARPIN, SHC1, SHH, SHOX2, SHROOM2, SHROOM4, SIK3, SIM2, SIRT1, SIX1, SIX2, SIX3, SIX4, SKI, SLC12A1, SLC23A1, SLC25A25, SLC27A4, SLC34A1, SLC38A10, SLC39A5, SLC46A2,
SLC5A1, SLC6A11, SLC7A11, SLC8A1, SLIT1, SLIT2, SLITRK5, SMAD1, SMAD2, SMAD3, SMAD4, SMAD5, SMAD9, SMARCA1, SMARCA4, SMOC1, SMTN, SMYD1, SNPH, SOD1, SOD2, SOX11, SOX12, SOX15, SOX17,
SOX2, SOX3, SOX4, SOX5, SOX6, SOX8, SOX9, SP1, SP2, SP3, SPARC, SPEG, SPHK1, SPHK2, SPNS2, SPRY1, SPTA1, SPTB, SRC, SRD5A2, SREBF1, SRF, SRI, SRR, STAR,
STAT5A, STAT5B, STC1, STIL, STK3, STK36, STK4, STMN1, STRA6, STXBP3, SUFU, SULF1, SULF2, SYF2, TAB1, TAB2, TACC3, TAFAZZIN, TAGLN, TAL1, TBR1, TBX1, TBX18, TBX19, TBX3,
TBX4, TBX5, TCAP, TCF12, TCF15, TCF21, TCF23, TCF25, TCF3, TCF7, TCF7L1, TCF7L2, TEAD2, TEAD4, TEK, TESC, TET2, TEX11, TEX15, TFAP2A, TFAP2B, TFAP2C, TFCP2L1, TFEB, TG,
TGFB1, TGFB2, TGFB3, TGFBR1, TGFBR2, TGFBR3, TH, THBS1, THBS3, THOC5, THRA, TIMELESS, TIPARP, TK1, TLR3, TLR5, TLX1, TMED10, TNF, TNFRSF11A, TNFSF10, TNNI3, TNRC6C, TNS2, TP53,
TP53BP2, TP63, TP73, TPO, TRAF4, TRIM45, TRIM72, TSC1, TSC2, TSHZ3, TSPAN2, TSPO, TTPA, TULP3, TWIST1, TWSG1, TYMS, TYR, TYRO3, UBE3A, UCP2, UGT1A1, UNC45A, UNC45B, UNC5C,
UPF2, UPK3A, USP2, UTF1, UTP3, UTRN, VAMP5, VAX1, VCAM1, VCAN, VCX3A, VEGFA, VKORC1, VPS52, VWF, WDPCP, WDR19, WDR48, WFS1, WNT1, WNT10A, WNT11, WNT2, WNT2B, WNT3A,
WNT4, WNT5A, WNT7B, WNT9B, WT1, XBP1, XRCC5, XRCC6, YAP1, YBX3, ZBTB1, ZBTB16, ZBTB32, ZDHHC21, ZEB1, ZFHX3, ZFP36L1, ZFP36L2, ZFP42, ZFPM1, ZFPM2, ZIC1, ZIC2, ZIC3, ZNF160,
ZNF335, ZPR1
